Organism: Danio rerio
Source: Gene Ontology annotations
Aspect: biological process
Evidence codes: IGI genetic interaction; IMP mutant phenotype

Genes annotated directly (9):
- ap1g2 (adaptor related protein complex 1 subunit gamma 2): acts upstream of or within, IGI with ap1g1 PMID:28372831; IMP PMID:28372831
- cbsb (cystathionine beta-synthase b): acts upstream of or within, IMP PMID:29503817
- fn1a (fibronectin 1a): acts upstream of or within, IGI with ZFIN:ZDB-GENO-221208-11 PMID:35732225; IMP PMID:35732225
- gdpd5b (glycerophosphodiester phosphodiesterase domain containing 5b): acts upstream of or within, IMP PMID:29203233
- nat8 (N-acetyltransferase 8): acts upstream of or within, IMP PMID:25123547
- nphp4 (nephronophthisis 4): acts upstream of or within, IGI with ZFIN:ZDB-GENO-070305-2, ZFIN:ZDB-MRPHLNO-110808-1 PMID:21498478; IGI with ZFIN:ZDB-MRPHLNO-041217-5, ZFIN:ZDB-MRPHLNO-110808-1 PMID:21498478
- stat3 (signal transducer and activator of transcription 3 (acute-phase response factor)): acts upstream of or within, IMP PMID:28222105
- stk25a (serine/threonine kinase 25a): acts upstream of or within, IMP PMID:22182521
- vangl2 (VANGL planar cell polarity protein 2): acts upstream of or within, IGI with ZFIN:ZDB-GENO-070305-2, ZFIN:ZDB-MRPHLNO-110808-1 PMID:21498478; IGI with ZFIN:ZDB-MRPHLNO-041217-5, ZFIN:ZDB-MRPHLNO-110808-1 PMID:21498478

Further genes annotated to more specific terms (25):
akap12b, ap2a1, bbs4, cdh2, dact2, dvl3a, fcho1, fcho2, fgf1a, hdac1, klhl12, mpzl1l, pigp, ppp1cb, ppp1cbl, ryk, sall1a, smad2, swap70b, tbxta, tmem67, tpbg1b, wnt11f2, wnt5b, zeb2a

GO term: axis elongation
The developmental growth that results in the elongation of a line that defines polarity or symmetry in an anatomical structure.
Identifier: GO:0003401
Parent terms: is a developmental growth involved in morphogenesis
Child terms with annotated genes: convergent extension involved in axis elongation (23); branch elongation of an epithelium (1); axis elongation involved in somitogenesis (3)
